# hsa-miR-369-3p

Organism: Homo sapiens
Source: DIANA-TarBase v9

Targets supported by HITS-CLIP (103):
- A1BG (alpha-1-B glycoprotein)
- ABHD13 (abhydrolase domain containing 13)
- ADCYAP1 (adenylate cyclase activating polypeptide 1)
- AGO3 (argonaute RISC catalytic component 3)
- ALCAM (activated leukocyte cell adhesion molecule)
- ANK2 (ankyrin 2)
- APAF1 (apoptotic peptidase activating factor 1)
- APC (APC regulator of Wnt signaling pathway)
- ARHGAP5 (Rho GTPase activating protein 5)
- B3GALT2 (beta-1,3-galactosyltransferase 2)
- BLOC1S6 (biogenesis of lysosomal organelles complex 1 subunit 6)
- C5orf24 (chromosome 5 open reading frame 24)
- CAPN7 (calpain 7)
- CCDC6 (coiled-coil domain containing 6)
- CKAP5 (cytoskeleton associated protein 5)
- CRIM1 (cysteine rich transmembrane BMP regulator 1)
- CRTAP (cartilage associated protein)
- CTR9 (CTR9 component of Paf1/RNA polymerase II complex)
- CTTNBP2NL (CTTNBP2 N-terminal like)
- DCK (deoxycytidine kinase)
- DMXL1 (Dmx like 1)
- DNAJB9 (DnaJ heat shock protein family (Hsp40) member B9)
- DUSP1 (dual specificity phosphatase 1)
- DYRK1A (dual specificity tyrosine phosphorylation regulated kinase 1A)
- EIF2S3 (eukaryotic translation initiation factor 2 subunit gamma)
- EIF2S3B (eukaryotic translation initiation factor 2 subunit gamma B)
- ENPP5 (ectonucleotide pyrophosphatase/phosphodiesterase family member 5)
- ENSG00000258465
- EPHA3 (EPH receptor A3)
- EXOC1 (exocyst complex component 1)
- FRY (FRY microtubule binding protein)
- FSTL1 (follistatin like 1)
- FZD6 (frizzled class receptor 6)
- GAB1 (GRB2 associated binding protein 1)
- GATAD2B (GATA zinc finger domain containing 2B)
- GET1 (guided entry of tail-anchored proteins factor 1)
- GOLPH3 (golgi phosphoprotein 3)
- GPM6A (glycoprotein M6A)
- GSK3B (glycogen synthase kinase 3 beta)
- GTF3C4 (general transcription factor IIIC subunit 4)
- HEG1 (heart development protein with EGF like domains 1)
- HNRNPLL (heterogeneous nuclear ribonucleoprotein L like)
- IDH2 (isocitrate dehydrogenase (NADP(+)) 2)
- IFT70B (intraflagellar transport 70B)
- KBTBD2 (kelch repeat and BTB domain containing 2)
- KCNQ3 (potassium voltage-gated channel subfamily Q member 3)
- KIF21A (kinesin family member 21A)
- KMT2A (lysine methyltransferase 2A)
- LRRC49 (leucine rich repeat containing 49)
- MED13 (mediator complex subunit 13)
- MRTFB (myocardin related transcription factor B)
- MTF2 (metal response element binding transcription factor 2)
- NAB1 (NGFI-A binding protein 1)
- NKAIN2 (sodium/potassium transporting ATPase interacting 2)
- NPTX1 (neuronal pentraxin 1)
- NUP155 (nucleoporin 155)
- NYAP2 (neuronal tyrosine-phosphorylated phosphoinositide-3-kinase adaptor 2)
- OXR1 (oxidation resistance 1)
- PCLO (piccolo presynaptic cytomatrix protein)
- PDE8B (phosphodiesterase 8B)
- PEX19 (peroxisomal biogenesis factor 19)
- PITPNM3 (PITPNM family member 3)
- PLCG1 (phospholipase C gamma 1)
- PPP3R1 (protein phosphatase 3 regulatory subunit B, alpha)
- PPP4R2 (protein phosphatase 4 regulatory subunit 2)
- PPP6R3 (protein phosphatase 6 regulatory subunit 3)
- PRKACB (protein kinase cAMP-activated catalytic subunit beta)
- PSAT1 (phosphoserine aminotransferase 1)
- PTPN11 (protein tyrosine phosphatase non-receptor type 11)
- PTPRJ (protein tyrosine phosphatase receptor type J)
- PUM1 (pumilio RNA binding family member 1)
- QKI (QKI, KH domain containing RNA binding)
- RANBP9 (RAN binding protein 9)
- RNF11 (ring finger protein 11)
- RNF146 (ring finger protein 146)
- RPS6KA3 (ribosomal protein S6 kinase A3)
- SEH1L (SEH1 like nucleoporin)
- SKIL (SKI like proto-oncogene)
- SLC30A4 (solute carrier family 30 member 4)
- SLC4A7 (solute carrier family 4 member 7)
- SORL1 (sortilin related receptor 1)
- SPRED1 (sprouty related EVH1 domain containing 1)
- STK38L (serine/threonine kinase 38 like)
- STRN (striatin)
- STXBP5 (syntaxin binding protein 5)
- SULT4A1 (sulfotransferase family 4A member 1)
- TANC1 (tetratricopeptide repeat, ankyrin repeat and coiled-coil containing 1)
- TBCEL (tubulin folding cofactor E like)
- TCF12 (transcription factor 12)
- TECPR2 (tectonin beta-propeller repeat containing 2)
- TIMP2 (TIMP metallopeptidase inhibitor 2)
- TMED7 (transmembrane p24 trafficking protein 7)
- TMED7-TICAM2 (TMED7-TICAM2 readthrough)
- TOP1 (DNA topoisomerase I)
- TRIM33 (tripartite motif containing 33)
- TRNAU1AP (tRNA selenocysteine 1 associated protein 1)
- UBE2E2 (ubiquitin conjugating enzyme E2 E2)
- UBR2 (ubiquitin protein ligase E3 component n-recognin 2)
- UTRN (utrophin)
- WSB1 (WD repeat and SOCS box containing 1)
- ZDHHC18 (zDHHC palmitoyltransferase 18)
- ZEB2 (zinc finger E-box binding homeobox 2)
- ZFAND6 (zinc finger AN1-type containing 6)
